Organism: Saccharomyces cerevisiae S288C
Source: Gene Ontology annotations
Aspect: biological process
Evidence codes: IEA electronic annotation

Genes annotated directly (1):
- CYS4 (cystathionine beta-synthase CYS4): involved in, IEA

Further genes annotated to more specific terms (81):
- ACC1 (acetyl-CoA carboxylase ACC1)
- ACP1 (acyl carrier protein)
- ACS1 (acetate--CoA ligase 1)
- ACS2 (acetate--CoA ligase ACS2)
- ADI1 (acireductone dioxygenase (Ni2+-requiring))
- ALD2 (aldehyde dehydrogenase (NAD(+)) ALD2)
- ARO8 (bifunctional 2-aminoadipate transaminase/aromatic-amino-acid:2-oxoglutarate transaminase)
- ARO9 (aromatic-amino-acid:2-oxoglutarate transaminase)
- BAT1 (branched-chain-amino-acid transaminase BAT1)
- BAT2 (branched-chain-amino-acid transaminase BAT2)
- BIO1
- BIO2 (biotin synthase)
- BIO3 (adenosylmethionine-8-amino-7-oxononanoate transaminase)
- BIO4 (dethiobiotin synthase)
- BIO5 (Bio5p)
- BIO6
- CAB1 (pantothenate kinase)
- CAB2 (phosphopantothenate--cysteine ligase CAB2)
- CAB3 (phosphopantothenoylcysteine decarboxylase complex subunit CAB3)
- CAB4 (putative pantetheine-phosphate adenylyltransferase)
- CAB5 (putative dephospho-CoA kinase)
- CYS3 (cystathionine gamma-lyase CYS3)
- ECM31 (3-methyl-2-oxobutanoate hydroxymethyltransferase)
- ERC1 (Erc1p)
- FMS1 (polyamine oxidase)
- GSH1 (glutamate--cysteine ligase)
- GSH2 (glutathione synthase)
- HFA1 (acetyl-CoA carboxylase HFA1)
- HOM2 (aspartate-semialdehyde dehydrogenase)
- HOM3 (aspartate kinase)
- HOM6 (homoserine dehydrogenase)
- HSU1 (cystathionine gamma-synthase)
- ISA1 (Fe-binding Fe/S cluster assembly protein ISA1)
- ISA2 (Isa2p)
- LAT1 (dihydrolipoyllysine-residue acetyltransferase)
- LIP5 (lipoate synthase)
- LPD1 (dihydrolipoyl dehydrogenase)
- MCY1 (putative cysteine synthase)
- MDE1 (methylthioribulose 1-phosphate dehydratase MDE1)
- MET10 (sulfite reductase subunit alpha)
- MET12 (methylenetetrahydrofolate reductase (NAD(P)H) MET12)
- MET13 (methylenetetrahydrofolate reductase (NAD(P)H) MET13)
- MET14 (adenylyl-sulfate kinase)
- MET16 (phosphoadenylyl-sulfate reductase (thioredoxin))
- MET17 (bifunctional cysteine synthase/O-acetylhomoserine aminocarboxypropyltransferase MET17)
- MET2 (homoserine O-acetyltransferase)
- MET22 (3'(2'),5'-bisphosphate nucleotidase)
- MET3 (sulfate adenylyltransferase)
- MET5 (sulfite reductase (NADPH) subunit beta)
- MET6 (5-methyltetrahydropteroyltriglutamate-homocysteine S-methyltransferase)
- MET7 (tetrahydrofolate synthase)
- MEU1 (S-methyl-5-thioadenosine phosphorylase)
- MRI1 (S-methyl-5-thioribose-1-phosphate isomerase MRI1)
- PAN5 (2-dehydropantoate 2-reductase PAN5)
- PAN6 (pantoate--beta-alanine ligase PAN6)
- PDA1 (pyruvate dehydrogenase (acetyl-transferring) subunit E1 alpha)
- PDB1 (pyruvate dehydrogenase (acetyl-transferring) subunit E1 beta)
- PDX1 (Pdx1p)
- PHO3 (acid phosphatase PHO3)
- SAM1 (methionine adenosyltransferase SAM1)
- SAM2 (methionine adenosyltransferase SAM2)
- SIS2 (phosphopantothenoylcysteine decarboxylase complex subunit SIS2)
- SNZ2 (pyridoxine biosynthesis protein SNZ2)
- SNZ3 (pyridoxine biosynthesis protein SNZ3)
- SPE2 (adenosylmethionine decarboxylase SPE2)
- SPE3 (spermidine synthase)
- SPE4 (spermine synthase)
- STR2 (cystathionine gamma-synthase)
- STR3 (cystathionine beta-lyase STR3)
- THI11 (4-amino-5-hydroxymethyl-2-methylpyrimidine phosphate synthase)
- THI12 (4-amino-5-hydroxymethyl-2-methylpyrimidine phosphate synthase)
- THI13 (4-amino-5-hydroxymethyl-2-methylpyrimidine phosphate synthase)
- THI20 (trifunctional hydroxymethylpyrimidine kinase/phosphomethylpyrimidine kinase/thiaminase)
- THI21 (bifunctional hydroxymethylpyrimidine kinase/phosphomethylpyrimidine kinase)
- THI22 (putative phosphomethylpyrimidine kinase)
- THI4 (thiamine thiazole synthase)
- THI5 (4-amino-5-hydroxymethyl-2-methylpyrimidine phosphate synthase)
- THI6 (bifunctional hydroxyethylthiazole kinase/thiamine-phosphate diphosphorylase)
- THI80 (thiamine diphosphokinase)
- UTR4 (putative acireductone synthase UTR4)
- VHS3 (phosphopantothenoylcysteine decarboxylase complex subunit VHS3)

GO term: sulfur compound biosynthetic process
The chemical reactions and pathways resulting in the formation of compounds that contain sulfur, such as the amino acids methionine and cysteine or the tripeptide glutathione.
Identifier: GO:0044272
Synonyms: sulfur compound anabolism; sulfur compound biosynthesis; sulfur compound formation; sulfur compound synthesis
Parent terms: is a sulfur compound metabolic process; is a biosynthetic process
Child terms with annotated genes: sulfur amino acid biosynthetic process (35); S-adenosylmethionine biosynthetic process (3); glutathione biosynthetic process (3); biotin biosynthetic process (8); lipoate biosynthetic process (2); coenzyme A biosynthetic process (12); thiamine-containing compound biosynthetic process (13); thiazole biosynthetic process (1); hydrogen sulfide biosynthetic process (6); acyl-CoA biosynthetic process (9)
